Organism: Homo sapiens
Source: Harmonizome dataset CTD Gene-Disease Associations
Set type: disease
Association: gene-disease associations by manual literature curation
Measurement: association by literature curation

Genes (2247):
OXT, GNRH1, IFNA2, IL6, CSF3, TNF, CYP3A4, CASP3, SLC22A2, FOS, BAX, BCL2, ABCB1, CAT, IL1B, NOS2, MAPK1, VEGFA, MAPK3, REN, TGFB1, IFNG, PTGS2, CCL2, RELA,
JUN, CASP8, EDN1, IL10, AKT1, CYP2D6, CYP1A2, NFKB1, CXCL8, AGT, TP53, FAS, CASP9, BCL2L1, EGR1, ABCB11, HMOX1, ICAM1, MPO, SOD2, VCAM1, IL1A, DDIT3, KCNH2, IL4,
PRL, GSTP1, BDNF, NFKBIA, NOS3, POMC, CDKN1A, NPPB, SOD1, CYP2C19, CYP2C9, SERPINE1, NPPA, TIMP1, NR3C1, NPY, MAPK8, MMP2, IL2, COL1A1, CTNNB1, CCND1, FASLG, MMP9, MYC,
PPARG, CASP7, DRD2, CYP1A1, CDKN1B, PARP1, EGFR, GSK3B, SLC22A1, STAT3, IGF1, CCL5, DUSP1, CALCA, CLU, NGF, ABCC2, ABCC4, APP, UGT1A1, TH, TNFSF10, CXCL1, FOSB, CREB1,
CXCL10, CYP2C8, MAPK14, FGF2, CYP2E1, RB1, ALB, CYCS, IL5, CRP, LEP, NR1I2, SPP1, ABCC1, NUPR1, IL12B, PPARA, ATF3, CYP3A5, ATP2A2, SLC22A7, PCNA, ABCC3, BNIP3, CCL3,
GFAP, TAC1, HSPA1A, LHB, HSPA8, GSR, BIRC5, ACTA2, JUNB, ALDH1A1, HIF1A, F3, TAGLN, FASN, GPX1, HSPA5, AVP, TIMP2, ODC1, PLAT, GADD45A, ABCA1, CES2, G6PD, CYP2B6,
ASNS, GJA1, CCN1, INS, HMGCS1, RGS2, PLA2G4A, NFE2L2, SLC6A4, MCL1, CCNB1, SELL, CEBPB, FN1, CSF2, DRD1, CYP1B1, ADRB2, SLC22A3, H2AX, S100A9, LDLR, APOE, TNFRSF10B, CDK2,
CCND3, FSHB, F2, KLF4, EPO, BAK1, CCNA2, COMT, ABCG2, APOB, CDH1, CASP1, CFLAR, CRH, KRT8, MAPT, SREBF1, COL3A1, BID, CCN2, PTGS1, PENK, S100A8, CD44, TGFB2,
OPRM1, GSTM1, IGFBP3, SLC22A6, PTEN, GDF15, MMP3, CXCL2, CYBB, TLR4, CNR1, HTR2C, CDKN1C, XIAP, ID2, UCP1, PPARGC1A, MAPK9, SLC2A3, ADIPOQ, PPP1R15A, CASP6, STAR, CD36, MAOB,
SLC22A8, CTSL, ACE, MAOA, GCLC, ADRB1, LPL, INHBE, MMP13, NR0B2, XBP1, IL12A, NQO1, MKI67, MYH7, EGF, UGT1A6, RHOB, ARC, IL18, SERPINA3, BAD, PRKCB, GCLM, HSD11B2,
AKR1C3, THBS1, BMP4, SELE, CYBA, VIM, RAC1, POR, TNFRSF1A, SNCA, NR1D1, EGR2, SCD, CSNK2A1, ATF2, GH1, HRH1, CTSB, ANGPTL4, HPGD, PDGFRB, VGF, NOS1, APOA1, ACHE,
KDR, EDNRB, GPX3, IGF1R, MAP2, VLDLR, BIRC3, AGTR2, SLC22A5, STAT1, CTSD, PTK2, BBC3, ADRA2A, SGK1, TFRC, CKB, WIPI1, CCND2, CDK5, MAP2K1, BCL2L11, PDGFA, PER1, LCN2,
MMP1, PER2, JUND, RAMP2, CAMK2A, ACTB, NR1I3, CASP2, GPT, GAPDH, CYP11A1, CAV1, HMGCR, CDK1, DBH, GAP43, CALR, TGFBR2, HDC, HSPD1, INSIG1, GAST, HSPB1, TNFAIP3, MTOR,
UCP2, INHBA, PRKCE, RPS6KB1, MAP3K8, GPX2, CASP12, CYP19A1, RHOA, ATP1A1, CCNE1, APEX1, PRKCD, KNG1, FDFT1, TGFA, TSHB, SLC2A1, E2F1, DEPP1, TRIB3, TJP1, LOX, GDNF, SLC6A3,
BTG2, ACTA1, NR4A1, NOX4, CPT1A, UGT1A8, AGTR1, SERPINH1, CDK4, NRP1, MSMO1, RXRA, UGT2B17, PDYN, DDIT4, JAK1, NR3C2, XDH, GABRA1, GLUL, MBP, EIF4EBP1, HOMER1, PRLR, AIFM1,
TNFRSF11B, GAL, SLC16A1, CASP4, DHCR24, ATP5F1D, SLC22A9, CAMK4, GNAS, PGD, CCNG2, UGT2B7, CD86, NGFR, PECAM1, PLCB1, HSF1, CXCR4, ADCY7, IL13, IGFBP2, S100A4, DHFR, MDM2, FABP1,
FGB, PDE4B, IGFBP1, HGF, PLCG1, IGFBP5, BECN1, CREM, GAD1, BHLHE40, ID1, FOSL2, ATF4, CEBPA, SPARC, FOXO1, MT1A, EZR, RRM2, TGIF1, DNAJB9, SAT1, NES, ERN1, GNAI2,
HSPA1B, EIF5, AHR, SRC, GSTT1, RGS4, PKM, STMN1, DUSP10, ITGB1, HMGB1, NCF1, FLT1, CRYAB, PCK1, SLCO2A1, TNC, ENO1, ABCB4, TGFB3, UGT1A3, CFTR, S100A11, BNIP3L, TYMS,
GADD45B, NTF3, RXRG, BIRC2, PF4, ATF5, IER3, LIF, ADRA1A, ATM, ADRA1D, IRS1, C3, G0S2, IL2RA, GPNMB, PLG, PPARD, ANXA1, HBEGF, GATA3, FABP4, IFRD1, CITED2, LSS,
BCHE, ZEB1, HRAS, CYP17A1, CHEK2, HSD11B1, PDGFB, GSTO1, FOSL1, PPP3CA, CALB1, ME1, GRIN2A, VDAC1, TNFSF11, COL1A2, HSP90AA1, NFKBIZ, KCNJ3, HSPE1, MAP1LC3B, AKR1C1, BAG3, DCAF8, TYMP,
PIR, ALDH2, CA2, DCN, HTR1A, HPN, ANGPT1, GRIN2B, APAF1, HTR2A, ITGB2, GEM, PSAP, STAT5B, TXNRD1, NEDD9, TPI1, ADRA1B, NR4A2, LAMB1, LSP1, TUBB3, CCR5, ITGA2, AP1S1,
PAK2, UNG, ACACA, DUSP6, DES, GPAT3, NR2F2, SP1, MGMT, GSTM3, ASS1, SLC7A11, SLC12A3, PDK4, ADORA1, SLC3A2, HERPUD1, FADS2, EPAS1, KLF6, PDLIM7, SOCS1, HDAC1, NTRK2, MIF,
PMAIP1, SCARB1, ADRB3, CAPN2, AKR7A3, ADORA2A, SLC18A2, RYR2, ANGPT2, PIK3R1, SERPINC1, FHL1, EGLN3, REL, LEF1, GFRA2, DKK1, CYP26C1, CEBPD, EGR3, B2M, MYH6, MFN2, BRCA1, THBD,
LDHB, SOCS2, NFATC3, CYP7A1, ARG1, MAFF, GABRG2, GRIN1, ARF1, SYP, RORA, GRB7, EEF1A1, PHGDH, EIF2AK3, GGT1, CP, ECH1, EEF2, S100B, CSF1, ETS1, CAPN1, AREG, ST13,
CD4, INSR, CX3CL1, CDKN2C, MSH2, LTF, NREP, LBP, TFDP1, GRIA2, ACTG2, FMO1, ANXA2, EPHX2, STC1, AKR1B1, ARNT, ALAS1, FBN1, COL18A1, AKR1C2, PON1, OGA, ACO2, HMGCS2,
FKBP5, FADD, MGLL, GDPD3, SMPD1, NPY1R, ACSL6, TNFSF9, CHEK1, UBC, PROC, NAT2, SDC4, MAP2K2, STAT6, IL3, SERINC3, INHA, HIGD1A, TXN, SLC2A2, KLF9, NHERF1, KRT17, SLC22A4,
PRDX2, IRF1, SRGN, ENC1, CD14, S100A10, PFKFB3, GRIA1, RELN, SRXN1, DPYSL2, NEFH, HNF4A, THY1, MUC1, CRAT, EDNRA, NUDT4, FYN, BDKRB2, GSTM2, BTG1, HES1, CCR2, GCG,
COX5A, PRKACB, LOXL1, F8, AFP, ACACB, COL6A3, TAT, PDIA6, PLIN2, TANK, DRD3, PHLDA2, ATF6, IL1RN, SLC2A4, PPP5C, DNASE1, ADIPOR2, VASP, NPHS1, HTR2B, CD151, PPP1R1B, CYP3A7,
ECI1, ESR1, FGA, ADCYAP1, LDHA, COL4A1, CD40, SERPINI1, FNDC4, GGPS1, GRIK5, FDPS, ETS2, TGFBR1, ANKRD1, PLAU, EIF2S1, NDRG2, EI24, DPYSL3, CYC1, HADH, MARCKS, NCF2, TOP2A,
SULT1A1, NFE2L1, NR2F1, TOB1, SLC16A6, UCHL1, PSAT1, PRKAA1, SLC31A1, MTHFD2, RND3, PLAUR, ERBB2, ADM, F2R, NRG1, NPVF, ALDH3A1, PROS1, SLC29A1, CYP4A11, FOLR1, GLS, GUCY1B1, LMCD1,
NINJ1, CCNE2, PTGES, ANXA5, RAF1, KLF2, DHRS3, ISG15, SFPQ, COL5A2, TCP1, AQP2, DNAJA1, HTR1B, ACP5, GATA4, FKBP4, CD74, FCGR2B, HSPB6, SLC12A2, MTHFSD, SERPINB2, SULT2A1, SMOX,
PTPRC, TKT, TNFRSF10A, ANXA3, SERPINA1, SPSB1, MAPKAPK2, ASAH1, BACE1, GHR, CDC25B, GCK, MYL9, DPP3, OPRK1, DIABLO, ANXA4, ABCC6, SLC6A8, TEK, HTRA1, GLB1L, CYP24A1, UGT1A9, BCL6,
SLC19A1, ZFAND5, TUFM, KLF13, SQSTM1, CD80, UGT1A10, SELP, FADS1, CD83, MAP3K1, PCK2, HMGB2, TNNI3, GLDC, KCNJ6, KLF5, ADAMTS1, ORM1, TSC22D3, PPP1R12A, ARRDC3, HSPB9, ACVR1B, UGDH,
VEGFC, C1S, AKT2, ALDOA, ILK, STAT2, HSP90B1, VDR, PLP1, SREBF2, EIF5A, ARHGDIA, PDGFRA, IGFBP4, CD68, HAL, ALPL, DCXR, TP53INP1, ABCG1, CDC25A, NFIB, COX6A1, SDHB, ATP6V1B2,
UBE2C, SLC10A1, PTK2B, GTF2H3, SLC75A1, SNN, ACP6, PHYH, EPOR, RAMP1, ANG, PIGA, IRF9, YWHAE, SLCO2B1, TIMP3, FZD5, ACADM, FHL2, TTR, SLC4A4, CSRP3, TK2, AR, OLR1,
DUT, SDC2, LAMC2, VCAN, RARA, JAG1, PGK1, OLFML3, GRM1, IER5, FXR2, KRT18, SLCO1B1, F7, DNAJC3, IDI1, CDC42, TUBA4A, MDK, TIFA, LTBR, PKP2, SDC1, PTP4A1, JAK2,
BTG3, P4HA1, HSD17B4, HSPA4, CYP51A1, BRAF, RPSA, HPS1, DAPK3, GRINA, NPR1, ARHGEF7, EFNB1, TGM2, RGS8, FABP3, DLST, ARRB2, CSTB, RBBP4, CTH, ACSL5, KRT19, GBP1, GSTA2,
PRKAA2, FBLN1, SLC16A3, TNRC6A, SATB1, PRKCA, TEX261, BMP7, SQLE, SLC11A2, IL1R1, DDC, CTTN, TCF7L2, ITGAM, SLC60A2, SST, CXCL5, CCNB2, GRIK2, RETREG1, EIF2B4, CYP27A1, PCTP, ACOX1,
TFAP2A, MGST1, EIF3A, OPRL1, IFIT1, GZMA, SOAT1, PRNP, G6PC1, GTPBP1, TRAFD1, WTAP, MEP1B, TTLL11, ZBTB18, CYP11B2, PLTP, CIDEA, ADH4, BDKRB1, PSEN1, EFNA1, CREBBP, ACSS2, MXI1,
ABHD4, SLC46A1, DUSP8, S100A6, CXCL12, STIP1, RELB, FBXO32, TMSB10, LCK, CD69, SFTPB, PDIA4, GABRB2, CDKN2A, RPS6, GSK3A, CMBL, ARHGAP45, EYA2, PRKCZ, GAMT, MVP, SLC25A4, SLC1A2,
GRK6, EFEMP2, KCNJ5, TBX21, NDUFS8, ASIC2, SLC1A1, HSPA9, APOA4, PLA1A, CLCN3, CDA, NAP1L1, NOL3, VIP, CD47, PPP2CA, SOCS3, MMP7, SPHK1, STC2, SOX9, NFATC4, PRDM2, DVL2,
TRPM6, SUMF1, HSPH1, AIF1L, UGT1A7, LYPLAL1, GRIA3, TFPI, IFNGR1, NAT1, IL10RA, PGM1, SLIT2, COL4A2, BCL10, CCNL1, TUBA1A, EIF4E, ARG2, NR5A2, HSPA1L, GABRB3, SMAD4, SLPI, ACAA2,
TMPO, ABCC5, IKBKB, CDC14B, ARL4C, NCALD, AZIN1, RRAS2, NAMPT, SLIT1, PRELID3B, ECHS1, BCAT1, SLC20A1, RASD1, EBPL, PHLDB3, NBN, MSN, HAVCR1, ADCY6, CD34, ANK2, TAX1BP3, NDUFA5,
PCP4L1, PFKP, MT2A, CDH2, ISYNA1, CD8A, PXN, LAMC1, EIF4A2, PROSER3, CEACAM1, HAX1, CPSF6, EFNB3, CALM1, PHLDA1, SIGMAR1, CBR1, GNB2, CSNK2B, TRAF5, KRT23, HINT1, MYOF, DAP3,
SIRT1, CCL4, POLR3D, TRH, FGF21, PRKACA, BAMBI, NOCT, GABRA2, CYB5A, PKLR, GRN, CHUK, GCH1, FGFR1, SLC47A1, NTSR1, COCH, WNT5A, FLOT1, ARHGEF3, MAG, LPIN1, BUB1, GUSB,
ABCB9, MTFR1, MAGED1, FOXA1, IVNS1ABP, CCNG1, PDCD4, CD38, AQP4, VCL, PLD1, EEF2KMT, TF, PDIA3, FKBP1B, B4GALT1, PPRC1, CHGA, H1-10, HRH2, CFI, CDH11, PRMT1, AP3S2, B3GALNT2,
EFNA2, GPR137C, SLC26A5, STAC3, DNAJB4, SLC6A2, CKM, HPRT1, OAT, ACSL1, EPRS1, TRIM25, EZH1, ACIN1, ABCC12, ITGB3, ATP5F1B, MCM5, ALAD, TPM1, GLO1, PPL, GAD2, ATP1A2, BACH1,
RPS19, TAP1, SLC27A2, NT5E, IRF7, ACTR3, SON, DNMT1, FOXO3, PIM1, IGF2, TXNIP, MAP1B, STAT5A, CYP2A6, SPTBN1, LGALS3BP, ACKR3, TRAF2, GATA6, RBL2, FLRT3, PRKCSH, ATOSA, HSPB3,
NDUFS2, NKX2-1, PPM1G, CDC42SE2, AFMID, RNF152, PLCXD1, SYT13, MTHFD1L, FGL1, PPM1B, PPM1A, ALDH6A1, PRC1, FGG, PHB1, CAMK2D, LAMP2, CTSK, NOG, KCNK1, DMAC2L, PDCD5, PCOLCE, BLNK,
PNPLA3, PELI1, AGTRAP, ECI2, KCND3, PCSK9, FAT1, PROCR, GNB1, AOC1, TMEM97, CCR7, VIPAS39, ERRFI1, GDF11, CLK1, WARS1, TNFRSF19, SLC13A2, MEOX2, TCF4, LITAF, CHAC1, CST3, PPAN,
HCRT, MACROH2A1, NPC1L1, MED13L, KCNAB1, LGALS3, CCNI2, SLX1A, ZFAND6, SARAF, CRABP2, DFFA, RPS6KA3, HTR7, APCS, HTR3A, SERPING1, TUBB, PTGDS, EIF2A, CCL20, RIOK3, TRAF4, CDKN2D, SLC16A10,
FNBP1, CCS, SMAD2, ENPP2, NDRG1, UGCG, WEE1, LIPC, RARG, ELN, MALAT1, ISLR, ELMOD3, CUBN, EPC2, RAB43, CNOT7, GSN, ELOVL6, THNSL2, TYK2, PKP4, PCCB, KDM4B, UNC5B,
SERPINB9, TM7SF2, SMAD7, NME1, TACR1, NTS, ADAM17, ACADL, SERPINF1, POSTN, S100P, INSIG2, ADD3, CDC6, MEF2A, E2F3, ATP5F1C, MAPK4, BCL6B, UBFD1, GMDS, BMAL1, MGP, PGR, CES1,
CHRNA4, TRIP6, SPTLC3, NRDC, VPS41, HEMK1, PLA2G2A, HK2, ALOX5, NR1H3, MFGE8, RND1, NFAT5, ZFP36L1, APOA2, PTMA, FCER1G, MKNK2, CTF1, MAP4K4, CORO1A, NDUFS1, RPL23, MT1X, ADCY9,
VAV2, ARHGAP26, TRIM28, SDHC, BPTF, TENT5C, ASIC1, LGALS1, MXD1, RFC3, TPM3, GJB2, CPT1B, NUCLEOLIN, ERBB3, S1PR1, TRMT44, GEMIN8, KCNK15, PDE6A, SMAD3, BASP1, KRAS, OTC, LMNA,
DPYD, ARHGDIB, SLC25A1, TLDC2, ATP8B2, ABL1, NR4A3, PLPP3, LEPR, DIO2, COL6A1, AK4, ALDH1A3, MYBL2, PNPLA2, OPA1, CSF2RA, POLR1B, RHO, GNAT1, FILIP1L, E2F5, FNTB, BCKDHA, LY6D,
STOM, MMP8, PIK3R3, FLCN, HRK, ATF1, KCNJ2, SUCLG1, BHMT, CCL11, HSP90AB1, ANK1, CHRNE, ATP10D, YWHAQ, EMP3, ERO1B, KLF1, KRT7, AMFR, TULP3, FSTL1, SDAD1, QTMAN, PCDH7,
KLK1, SOCS6, KLHL24, RCAN1, TNFRSF12A, DNAJB1, TERT, EVI2B, ACSF3, TAFA5, SESN2, MYL10, MMP14, TLR2, DGAT1, SLC23A2, ENDOG, SHMT1, PSMA5, SPON1, KPNB1, CELF2, PALLD, PDPK1, RBP1,
IL6ST, KLF10, LIMCH1, CTBP2, MAP3K12, TCF12, NPL, MAP2K7, PPP1R2, HEXA, ADAMTS9, TRIM63, SELENOM, PRDX1, TK1, EPG5, LIN7B, CDYL, LAD1, RAB8A, CHD1, SLCO4C1, LRPPRC, DENND5A, TTL,
SLC25A45, SLC6A18, BICD2, HMBS, ANP32A, CDH13, ZBTB20, PDK1, SCNN1A, MAP2K6, SERPINB1, LYZ, ARL4D, SARS1, STXBP1, TPP2, PEA15, TTI1, CPLANE2, PDILT, ITGAV, ALCAM, HDAC2, GFRA1, EIF4A1,
GOT2, PLEKHG1, DTX3, MUC5AC, DUSP4, HPCA, SLC6A20, PLCL1, MXRA7, ULK2, RHEBL1, DCUN1D4, ELMO1, PEX12, CHRNB2, ENO2, ATP1B1, SLK, ABHD5, LYPLA1, ATP5MC3, SMOC2, MBNL1, RAB4A, HEBP2,
PSMB2, TPD52L1, TPD52, CYP2S1, RAB31, RGS16, CANX, POU5F1, MEF2C, OPRD1, BUB1B, ITGA5, CHKA, IL6R, CD40LG, IFITM1, E2F2, IFIT2, CBX3, S100A1, MYO6, C2, RAB30, PLCD4, NACC2,
MPC2, PCBP4, SOX13, PANK3, GADD45G, HLA-F, TMEM68, TMEM108, RHNO1, FASTKD5, ALOX5AP, E2F8, CTSH, SLC7A2, KCTD12, CALB2, SYN2, SMAD6, RARRES2, OAS1, PHIP, CDKN3, CYP26A1, AGER, MUCL1,
ATRX, ZFAND2A, DMD, CLUL1, HERC5, CACFD1, GTSF1, ITGA4, SBSPON, SKI, APOC1, PIK3IP1, CUX2, NELFE, FDXR, EFNA5, NPHP4, USP2, ADRA2C, PLA2G12A, UBE2D2, CCNH, ARRDC2, P4HA2, CDK6,
NEFL, IL13RA1, MT1G, PSMA1, PSMC4, FCF1, NUFIP1, LYPD6, ADCK2, F10, GLRX, CCNF, KIFC3, PITPNA, CLPX, GABRP, GNG2, KPNA1, ITPK1, AGPAT4, EIF1AX, PJA2, RYBP, PPP1R15B, PPP2R5A,
ANXA11, SLC25A37, UBE2D3, KRT15, TCN2, TNFSF4, GABRA4, CLIP1, ETFDH, IRAK1, PAICS, SRM, VWF, RRM1, NFKB2, CBR3, NCOA1, GPAM, CPT2, ELK1, IGF2R, FGF1, SDF2L1, PAWR, XPC,
CLIC4, MT1E, POLA1, SRSF1, PGF, ELOVL5, MAP4, CNTF, ATP5F1E, ARRB1, OXCT1, PSIP1, LMO7, GLS2, CDH5, TYROBP, RCAN2, SERINC1, CMTM6, BMP2K, USPL1, MFAP2, DNAJC5, PRKAG2, FAABTP,
RAD17, ERCC1, HBB, CREG2, PLEKHM1, GPR107, TASOR, CRLF3, RUNX2, DIPK1C, TRPV1, PAM, MCAM, GABRB1, PRKG1, FOXA2, PLAGL1, HNF1A, EVI2A, NBL1, RGCC, ABHD2, DPYSL4, TRPV6, NME4,
HPCAL1, IL17RB, PPP1CA, EIF4B, PSMB9, CYP26B1, CAMK2B, CPE, ABCD3, HLA-DQB1, PCSK2, GDI1, CD37, SNTG2, SEPTIN4, PPP2R5C, EMP1, ITPR1, GART, HDAC3, CLIC1, CDC20, EBP, TUT4, RHOT2,
RESP18, PHC2, NELFA, XPO7, ATG4B, NPRL3, OSBPL7, PKNOX2, RTCA, PEX7, PYROXD2, C1QA, DHCR7, KDM1A, PRTN3, IGSF1, AQP5, TRIM22, PURA, RASSF2, EIF4G3, RFTN1, PDLIM4, SUB1, SMARCA5,
MORF4L2, MSH3, GIPC1, CCK, SCD5, HSD17B2, SLC6A6, GSDME, ALDH18A1, MAPK13, ASL, TGFBR3, FCGR2A, CAPRIN1, IL16, RPS2, ID3, TTLL10, NR2E1, CEP20, RTCB, THRA, AURKA, SLC40A1, CBS,
ALDOC, SYNCRIP, UCP3, S100G, NOTCH1, COL6A2, CCL19, SLC7A7, ZFP36, RPS3A, SOX11, A2M, GOT1, HLA-A, CUEDC2, ACTR1A, LARP4B, NCBP1, P3H3, ITGB7, NPHS2, PIP4K2A, DNAJB5, RASGRF1, STK4,
LZTFL1, SLC35D1, RPS14, CIDEB, SMC3, USP3, DUSP5, BCL3, HBP1, ACTC1, ALAS2, COL11A1, MGST2, NCAM1, NEDD4L, AHNAK, SLC1A4, IL33R, TGFBI, PCSK6, GCHFR, YWHAH, EIF3B, MAP3K7, NNT,
SLC15A1, UQCRC1, CARS1, ERBB4, CDK7, POU2F1, TSC22D1, ALDH3A2, MAPK10, ERP29, HNRNPA2B1, LTB, GTF2H5, ACO1, IL17A, WDR26, CRIM1, PLXNB2, SCG2, DTX4, IL1R2, BGLAP, PABIR2, DCT, IFI30,
CDCA7, PFKM, KCNK3, QSOX1, ZNF217, AGPAT5, CCNC, ELL2, KLHL28, TUBB1, QARS, SCCPDH, ELAVL1, IL15RA, PRSS16, AMY2A, PABPC1, GM2A, ATP7A, LYN, CDCA8, SORD, RNASE4, LIFR, NFIL3,
AQP1, EXO5, TMEM231, TAF1A, AQP3, FLRT2, SPRED2, KIF3A, KCNK2, EIF4EBP2, EVL, SLC30A1, GJB1, UQCRFS1, DNMT3A, ADD1, ABAT, ENO3, SC5D, IKBKG, PHLDA3, MMP10, POLE2, COX4I1, SPTAN1,
HNMT, SHMT2, IDE, GINS1, PMP22, KRT10, DBP, MDH1, CYB5R3, SYT7, MOG, TAGLN3, CERS5, TSPAN33, SLC49A4, G6PC3, MICB, MICA, TRIM36, RAB38, PPP2R2C, LDB2, BTBD2, SLCO1B3, TRIM2,
CHI3L1, MRAS, ARL6IP5, RBPMS, USP15, CBX7, MRPS18B, GLRX3, CPM, PIK3C2A, NPAS2, MYD88, TUBB4B, SCG5, RBM14, NDUFS3, ABHD14B, ZC3HAV1, PPP1R3C, PYGL, IDH2, SLC7A5, MAP3K5, RGS3, HNRNPH1,
ASPA, NME2, RAD23B, RETSAT, PGRMC1, RSPRY1, ACBD7, CTU2, VNN1, PDE5A, CIRBP, EZH2, ACAT1, FST, SLC31A2, RPA3, PSMA3, DDX6, CD81, SEC31A, NME7, MCCC2, KDELR2, LRBA, PTPRN,
RHOBTB3, RTKN, TAF9B, ESR2, PGPEP1, ZFPM2, B9D1, OSBPL10, TXNDC16, DNAJA3, VEZF1, NRAP, ARHGEF1, SLC22A17, ATG3, PSMD12, TRAF6, SFTPC, RPL13, SORL1, HPSE, FABP5, CXCR2, MAFB, C1QB,
SLC1A5, RARB, CDKN2B, ADAM19, CPN1, CTSE, MAPKAPK3, ENTPD1, CHD2, AMD1, NEU1, PPP1R1A, HES5, TENT5A, COLEC12, NRN1, SLC22A11, PSMD8, PRPS1, TJP3, FBXO9, GAS2, AKAP12, HELLS, SLC2A5,
PDK2, HOXA1, VHL, ADORA3, ATP6V1A, ENPP1, CRYZ, KIF20A, ABCG5, BLOC1S6, PDHX, VARS2, DNAJC15, BRD4, NDUFB5, SEPTIN8, CD2, HLA-G, ECE2, NT5C2, SOX6, RCOR1, APOC3, ROCK2, TMSB4X,
BCL2L2, IHH, ANXA6, RNASE2, TDO2, ZFP36L2, ATP8B1, SSTR2, BCAR1, TUBB2B, LAMA3, TSPYL1, ABCB5, COPS8, MDP1, TSPO, SOCS7, NCOA7, PPP1R14A, RGS10, CALCRL, IFI6, GTPBP2, NAB1, ATP6AP2,
MAPK7, WT1, LHCGR, ACLY, THRSP, COL2A1, YWHAB, PPIF, DYNLL1, DNAJB6, CALD1, GNAQ, TNFAIP8, RPS6KA1, SORT1, NSDHL, PLK2, SYT4, SLC35F2, EAF2, RASGRP2, APBB1IP, PREB, MRPS12, CPD,
GABRD, ACAN, CD3D, GALM, SH3GL3, PBX3, INA, UBE2S, SPRR1B, ARHGEF12, OGN, DDR2, EDEM1, NEXN, AACS, PTPRE, SLC25A12, PHKA2, PNPLA8, L3MBTL3, RPL26, ANO3, GSTA5, KIFC1, PTGIS,
CCL22, KRT1, PA2G4, RETN, DBI, ACAT2, MVD, EPHX1, TDG, SCN1B, HNRNPAB, EGR4, PFN1, ATP1A3, VAMP8, HSD3B2, YARS1, PIGR, SLC12A1, RAB3D, SH3GL1, GIMAP5, RNF183, LAMB3, MTUS1,
NFATC1, GRB10, CAPG, ADK, VPS13B, DENND2B, ADCY8, TRAK1, PHF1, IRAG2, PEG10, PREPL, GNG4, NFX1, EPHB3, COPG1, TLK2, SNRNP25, STRIP2, RHOBTB2, TLCD4, ABCB10, PES1, HEYL, AQP9,
HMMR, NCOR1, ACTG1, SOX4, MYB, SLC1A3, PDXK, TBXAS1, SNAP25, DLD, STRA6, APOC2, SLC12A4, AGPAT3, ARID5B, GSPT1, MBD1, RAD51, PYCARD, TNFRSF1B, PSMB3, FKBP1A, INSM1, P2RX5, FASTK,
EEF1G, ITM2C, AHCY, BARD1, SH3YL1, NOLC1, EBI3, PLXNA3, ERP44, ISG20, NETO2, PIK3CD, LYSMD2, DOK4, C3AR1, CPS1, PPP3CB, ILF3, KCNA5, SSR3, ACBD3, CMPK2, TIMM10B, TFDP2, DUSP14,
SLC25A3, NRTN, CRY1, RPS10, NSF, KCND2, OCLN, SUCLG2, KCNH5, SEPTIN5, NAIP, XPO6, GSTA3, EPHA2, ITGB5, SFRP2, ERCC4, SNAI2, MYH10, LMNB1, TFAM, TIPARP

Gene list: Headache
Cephalgia, or pain sensed in various parts of the head, not confined to the area of distribution of any nerve. (Human Phenotype Ontology, HP_0002315)
Link: http://ctdbase.org/detail.go?type=disease&acc=MESH:D006261
